# Integrin alpha-2

Organism: Homo sapiens
Source: Harmonizome dataset InterPro Predicted Protein Domain Annotations
Set type: protein domain
Association: protein-protein domain associations by sequence similarity to domain signatures
Measurement: association by computational motif search

Genes (18):
- ITGA5 (integrin subunit alpha 5)
- ITGA7 (integrin subunit alpha 7)
- ITGAL (integrin subunit alpha L)
- ITGA2 (integrin subunit alpha 2)
- ITGAM (integrin subunit alpha M)
- ITGA1 (integrin subunit alpha 1)
- ITGA4 (integrin subunit alpha 4)
- ITGA10 (integrin subunit alpha 10)
- ITGA2B (integrin subunit alpha 2b)
- ITGA6 (integrin subunit alpha 6)
- ITGA8 (integrin subunit alpha 8)
- ITGAX (integrin subunit alpha X)
- ITGAD (integrin subunit alpha D)
- ITGAE (integrin subunit alpha E)
- ITGA3 (integrin subunit alpha 3)
- ITGA9 (integrin subunit alpha 9)
- ITGA11 (integrin subunit alpha 11)
- ITGAV (integrin subunit alpha V)

Link: https://www.ebi.ac.uk/interpro/entry/IPR013649
